Acyl chain remodelling of PG
Rattus norvegicus, Reactome, Enrichment Map gene sets

Identifier: R-RNO-1482925.1
Note: members projected from human orthologs

Genes (17):
- Crls1 (cardiolipin synthase 1)
- Lpcat1 (lysophosphatidylcholine acyltransferase 1)
- Lpcat4 (lysophosphatidylcholine acyltransferase 4)
- Lpgat1 (lysophosphatidylglycerol acyltransferase 1)
- Pla2g10 (phospholipase A2, group X)
- Pla2g12a (phospholipase A2, group XIIA)
- Pla2g1b (phospholipase A2 group IB)
- Pla2g2a (phospholipase A2 group IIA)
- Pla2g2d (phospholipase A2, group IID)
- Pla2g2f (phospholipase A2, group IIF)
- Pla2g3 (phospholipase A2, group III)
- Pla2g4a (phospholipase A2 group 4A)
- Pla2g4b (phospholipase A2 group IVB)
- Pla2g4d (phospholipase A2 group IVD)
- Pla2g4f (phospholipase A2, group IVF)
- Pla2g5 (phospholipase A2, group V)
- Pla2r1 (phospholipase A2 receptor 1)
